Organism: Homo sapiens
Source: Enrichr library Rummagene signatures
Set type: gene sets mined from supplementary tables of open-access papers
Resource: https://rummagene.com/

Labelled down (24):
POLD1 EME1 RAD51C BRCA2 RAD52 POLD4 XRCC3 XRCC2 BLM RAD51D RPA2 RAD51 TOP3B NBN RAD54L MRE11 POLD3 MUS81 RPA1 RPA3 POLD2 TOP3A RAD51B RAD50

Set: PMC4496176-oncotarget-06-8687-s002.xls-breast down-regulated-Unnamed 79
Study: PMC4496176
